microRNA set: negative regulation of intracellular estrogen receptor signaling pathway (GO:0033147)
Species: Mus musculus
Database: miEAA, GO Annotations indirect mature

microRNAs (20):
mmu-miR-1191a, mmu-miR-15a-5p, mmu-miR-1948-3p, mmu-miR-19b-3p, mmu-miR-203-3p, mmu-miR-20a-5p, mmu-miR-24-3p, mmu-miR-3061-3p, mmu-miR-3093-5p, mmu-miR-34a-5p, mmu-miR-466d-5p, mmu-miR-466f, mmu-miR-466i-5p, mmu-miR-466k, mmu-miR-466l-5p, mmu-miR-5110, mmu-miR-694, mmu-miR-883a-3p, mmu-miR-883b-3p, mmu-miR-92a-3p
